Organism: Homo sapiens
Source: Enrichr library Rummagene transcription factors
Set type: gene sets mined from supplementary tables of open-access papers
Resource: https://rummagene.com/

Genes (16):
CDC42 EGFR EZR FSTL1 GRB2 HYOU1 ICAM1 IGFBP7 IL1RN IL33R IL6 ITGAL MAPK4 SERPINE1 STIP1 TIMP1

Gene set: PMC7344318-Table 3.DOCX-0-Supplementary Table 3 Analysis Association With Cellular Compartment Of 17 Proteins Identified With Links To MAPC Cells And MSC In The Literature Using Cytoscape MSC
Study: PMC7344318
